GO term: renal response to blood flow involved in circulatory renin-angiotensin regulation of systemic arterial blood pressure
Species: Rattus norvegicus
Database: Gene Ontology annotations
Description: The physiological response of the kidneys to a decrease in blood flow.
Identifier: GO:0001999
Parent terms: is a renal system process involved in regulation of systemic arterial blood pressure; part of regulation of systemic arterial blood pressure by circulatory renin-angiotensin
Child terms with annotated genes: detection of renal blood flow (1); renin secretion into blood stream (5)
Aspect: biological process
Evidence codes: ISO sequence orthology; TAS traceable author statement

Genes annotated directly (2):
- Agt (angiotensinogen): acts upstream of or within, ISO
- Agtr1b (angiotensin II receptor, type 1b): involved in, TAS PMID:10484527

Further genes annotated to more specific terms (6):
- Agtr1a (angiotensin II receptor, type 1a)
- Comt (catechol-O-methyltransferase)
- Ednrb (endothelin receptor type B)
- Pcsk5 (proprotein convertase subtilisin/kexin type 5)
- Piezo2 (piezo-type mechanosensitive ion channel component 2)
- Sucnr1 (succinate receptor 1)
